# protein-RNA adaptor activity

Organism: Pseudomonas aeruginosa PAO1
Source: Gene Ontology annotations
Aspect: molecular function
Evidence codes: IBA biological aspect of ancestor

The binding activity of a protein that brings together another protein and an RNA, permitting those molecules to function in a coordinated way.

Genes annotated directly (1):
- infA (translation initiation factor IF-1): enables, IBA

Identifier: GO:0140517
Parent terms: is a protein-macromolecule adaptor activity
